Transcription factor: KLF16 (KLF transcription factor 16)
Species: Homo sapiens
Database: ChEA3 tissue library, breast
Content: genes co-expressed with the factor in samples of this tissue

Co-expressed genes (299):
OR4D7P, OR4D2, NAB2, GGT7, MT1JP, RP11-456N14.6, USF2, HROB, NDUFS8, RP11-147B8.1, DLG4, RP11-468N14.6, RPA2P2, C11orf42, OR5D3, OR10J1, MTND6P1, AC008173.1, SLCO3A1, MIPEPP2, CTD-2620I22.2, RP11-432M8.1, OR10AB1P, RP11-703P11.1, RPS15AP7,
PIGPP2, OR4S2, OR4C50P, OR7G15P, GAPDHP34, OR4C2P, PRSS58, RP1-127L4.10, LHX5, CIMIP7, RP11-548K12.12, OR13C7, MIX23P2, OR2AT2P, CTD-2533K21.3, AMELY, OR4D1, OR1L6, FDPSP6, RP11-30P21.2, ATG3P1, OR2S2, OR52H2P, DNAJC19P9, OR2AM1P,
TPM3P3, PTTG2, OR9M1P, UBQLN3, SIGLEC7, OR2M7, OR7G3, GPR6, RPS23P1, RP11-125H8.1, KCNJ18, MTCO2P6, OR8T1P, HK2P1, RP11-308N19.5, RP11-611O2.2, BTF3P11, RCVRN, RP11-558F24.2, IGLV8OR8-1, RP11-235D19.4, C16orf90, CCDC70, RP11-494M8.1, RBM17P3,
HSPD1P14, RP11-632K21.3, OR11H4, RP11-40H19.1, ABHD17AP4, DUSP26, RP11-548K12.13, BMS1P21, RBM22P12, OR7E148P, KCTD8, RTL1, SOX30, OR52Z1, TSKS, RPSAP44, RP11-384B12.2, RP11-747I9.1, RNF157, OR10J8P, AP004289.2, OR2T34, CFAP65, COX6CP2, KCNG2,
OR10J3, PITPNM2, OR2F1, ULBP3, FSHB, OR3A1, AC006026.9, FOXB2, RNF126, RP11-265B8.5, ENO4, GPR45, TAAR8, RP11-560I19.2, CACYBPP1, RP1-142F18.2, RP11-735A19.2, OR52N4, NYAP1, SLC16A6P1, SLC10A4, OR1J1, CTD-2054N24.1, GJA8, RP11-368M16.10,
CYP26A1, IFITM5, CTD-2613O8.1, DUX4L4, OR2D2, KLF7, C22orf31, NRXN1, OR7A3P, CTD-2290P7.1, OR7C2, EEF1A1P32, RP11-178D12.2, KDM4E, FAM27E3, CCDC60, AC108938.5, HMX3, ZNF736P9Y, RP11-452K12.6, RPL7P34, SIGLEC17P, EEF1A1P33, NPM1P10, CTD-2270N23.1,
MRPS11P1, CTNND2, HNRNPCP3, CNGA2, CAMKV, GTF3AP1, RABEPKP1, CACNA1I, SYT2, RP11-306K13.1, ADAT3, LSM7, KLF7P1, FEZF1, AC092573.2, SPRR2B, BRD7P2, ASIC5, PGAM2, RP11-69L16.5, AP1B1P1, NDFIP1P1, PGAM1P5, BHLHE22, OR52U1P,
OR52K3P, TGFB1, NAP1L5, ARMC12, C1QL4, FEV, CA15P2, NPM1P17, FAM186B, OR2AT1P, MAPKAPK3, ZSWIM9, AAAS, OR10J2P, VEZF1P1, CH507-210P18.3, RP11-173G21.1, R3HDM2P2, SPATC1, KCNQ4, SSU72L6, ACOD1, AC115115.4, TTC9B, WRAP53,
HNRNPCP7, CCL15, ADRA1A, RP11-341A11.3, TRAV13-2, RP11-358N4.3, OR51D1, IGHV1OR15-9, RBM10, RP11-6L6.2, SERTM1, SAP18P2, MAP2K4P1, CD2BP2, CRYBA1, PRKACG, OR8C1P, MTCO1P31, OR52E8, RP11-973N13.2, RPL7AP6, ISL2, SST, LRFN1, SPRR2F,
DLL3, MT1M, TRPM3, RP4-576H24.4, OR2T6, GRIN2D, RP11-134E15.2, AKAP3, GRIK4, KATNB1, OR52E5, MTCO1P6, DMAC2, CFL1P4, CHTF8P1, CCDC134, RPE65, RP11-12A20.13, AC012497.2, KCNMB2, TCP11X3P, RP11-497J7.1, RP11-249L12.1, AC005559.3, ZNF668,
NFKBIL1, UNC5CL, RP3-348I23.3, ABCF2P1, OR1E3, GRIN2A, SALL4P1, PAPPA2, ARMH4, OR11H7, RP11-834C11.7, PABPC1L2A, CTD-3162L10.5, SCN5A, EEF1A1P42, PPP1R2B, DNAI1, HNRNPKP4, ASXL1, RP11-241F15.5, FRZB, OR2T3, OR52K2, SLC35H1, CCDC61,
AKR1B1P7, FAM219A, ATXN7L2, DQX1, KLK13, VSX2, ZCCHC3, C8orf58, RP11-401E5.2, VPS35P1, SIRPAP1, PM20D1, PSEN2, EEF1A1P27, LINGO2, TRPM2, TMEM196, RP11-347C18.4, RHOH, OR5AP1P, RPL7P20, STIM1, SOX14, PHF2
